Organism: Rattus norvegicus
Source: Gene Ontology annotations
Aspect: biological process
Evidence codes: IMP mutant phenotype

Genes annotated directly (1):
- Anxa5 (annexin A5): involved in, IMP PMID:15256781

GO term: negative regulation of prolactin secretion
Any process that stops, prevents or reduces the frequency, rate or extent of prolactin secretion.
Identifier: GO:1902721
Synonyms: down regulation of prolactin secretion; down-regulation of prolactin secretion; downregulation of prolactin secretion
Parent terms: is a negative regulation of protein secretion; is a negative regulation of peptide hormone secretion
Regulates: negatively regulates prolactin secretion
